# digit epithelium

Organism: Mus musculus
Source: Alliance of Genome Resources curated wild-type expression
Aspect: anatomical structure

Genes expressed here (6):
- Gja1 (gap junction protein, alpha 1): (TS21, RNA in situ) PMID:14729836
- En1 (engrailed 1): (TS21, RNA in situ) PMID:15081361
- Bhlha9 (basic helix-loop-helix family, member a9): (TS20, knock-in reporter) PMID:24852374
- Csf1r (colony stimulating factor 1 receptor): (TS20, RNA in situ) PMID:10381505
- Fgf8 (fibroblast growth factor 8): (TS20, RNA in situ) PMID:30787437
- Gdf6 (growth differentiation factor 6): (TS20, RNA in situ) PMID:12915490

Further genes annotated to more specific terms (7):
Fgf20, Krt14, Msx1, Ntn1, Pkd2, Sp6, Wnt6

Identifier: EMAPA:32616
Parent terms: is a limb epithelium; part of limb digit
Child terms with annotated genes: forelimb digit epithelium (8); hindlimb digit epithelium (2)
